# monoatomic ion transport

Organism: Danio rerio
Source: Gene Ontology annotations
Aspect: biological process
Further genes annotated only to more specific terms: 387
Evidence codes: IDA direct assay; IEA electronic annotation

The directed movement of a monoatomic ion into, out of or within a cell, or between cells, by means of some agent such as a transporter or pore. Monatomic ions (also called simple ions) are ions consisting of exactly one atom.

Genes annotated directly (1):
- glra1 (glycine receptor, alpha 1): acts upstream of or within, IDA PMID:10188956 | involved in, IEA

Genes annotated directly: involved in, IEA (221):
abcc4, cacna1aa, cacna1ab, cacna1ba, cacna1bb, cacna1c, cacna1da, cacna1db, cacna1ea, cacna1eb, cacna1fa, cacna1fb, cacna1g, cacna1ha, cacna1hb, cacna1ia, cacna1ib, cacna1sa, cftr, chrna1, chrna10a, chrna10b, chrna11, chrna2b, chrna3,
chrna4a, chrna8, chrna9a, chrna9b, chrnb1l, chrnb2, chrnb4, chrnb5a, chrnb5b, chrne, chrng, cnga1a, cnga1b, cnga2b, cnga3a, cnga3b, cnga4, cngb3.2, cngk, fxyd2, gabra1, gabra2a, gabra2b, gabra3, gabra5,
gabra6a, gabra6b, gabrb1, gabrb2a, gabrb2b, gabrb3, gabrb4, gabrd, gabrg1, gabrg2, gabrg3, gabrp, gabrr1, gabrr2a, gabrr2b, gabrr3b, gabrz, glra3, glra4a, glra4b, glrba, gria2a, gria2b, gria3a, gria3b,
gria4b, grid1a, grid1b, grid2, grik1a, grik1b, grik2, grik3, grik4, grik5, grik6, grin1a, grin1b, grin2aa, grin2ab, grin2ba, grin2bb, grin2ca, grin2cb, grin2da, grin2db, grin3a, grin3ba, grin3bb, hcn1,
hcn2b, hcn3, hcn4, hcn4l, hcn5, hcnl1, htr3a, hvcn1, itpr1a, itpr1b, itpr2, itpr3, kcna10a, kcna10b, kcna1a, kcna1b, kcna2a, kcna2b, kcna3a, kcna3b, kcna4, kcna5, kcna7, kcnb1, kcnb2a,
kcnb2b, kcnc1b, kcnc3a, kcnc3b, kcnd1, kcnd2, kcnd3, kcne4, kcnf1b, kcng2, kcng3, kcng4a, kcng4b, kcnh1a, kcnh1b, kcnh2a, kcnh2b, kcnh3, kcnh4b, kcnh5b, kcnh7a, kcnh7b, kcnh8, kcnma1a, kcnma1b,
kcnq1.1, kcnq1.2, kcnq2a, kcnq2b, kcnq3, kcnq4, kcnq5a, kcnq5b, kcnv1, kcnv2a, kcnv2b, nalcn, p2rx3a, p2rx3b, p2rx4a, pycr1a, ryr1a, ryr1b, ryr2a, ryr2b, ryr3, scn12aa, scn1lab, scn4aa, scn4ab,
scn8aa, scn8ab, sfxn2, sfxn4, sfxn5a, sfxn5b, si:ch211-251b21.1, si:ch211-264f5.8, si:ch73-193i2.2, si:ch73-334d15.4, si:dkey-43k4.5, si:rp71-39b20.4, slc12a1, slc12a10.1, slc12a10.2, slc12a10.3, slc12a2, slc12a2l, slc12a3, slc12a4, slc12a5a, slc12a5b, slc12a6, slc12a7a, slc12a7b,
slc12a8, slc12a9, slc4a4a, slc4a5a, slc4a5b, tpcn1, trpc4a, trpc5a, trpc5b, trpm1a, trpm1b, trpm2, trpm3, trpm4a, trpm4b.1, trpm5, trpm7, trpv1, trpv4, trpv6, zgc:153039

Identifier: GO:0006811
Parent terms: is a transport
Child terms with annotated genes: monoatomic cation transport (496); monoatomic anion transport (101); monoatomic ion transmembrane transport (576)
